GO term: phospholipid homeostasis
Species: Pseudomonas aeruginosa PAO1
Database: Gene Ontology annotations
Description: Any process involved in the maintenance of an internal steady state of phospholipid within an organism or cell.
Identifier: GO:0055091
Parent terms: is a lipid homeostasis
Aspect: biological process
Evidence codes: IBA biological aspect of ancestor; IDA direct assay; IMP mutant phenotype

Genes annotated directly (2):
- PA0919 (hypothetical protein): involved in, IMP PMID:23792962
- PA0920 (hypothetical protein): involved in, IDA PMID:26261323; IBA
